GO term: regulation of interleukin-5 production
Species: Mus musculus
Database: Gene Ontology annotations
Description: Any process that modulates the frequency, rate, or extent of interleukin-5 production.
Identifier: GO:0032674
Synonyms: regulation of IL-5 production
Parent terms: is a regulation of cytokine production
Regulates: regulates interleukin-5 production
Child terms with annotated genes: negative regulation of interleukin-5 production (5); positive regulation of interleukin-5 production (13)
Aspect: biological process
Evidence codes: IMP mutant phenotype

Genes annotated directly (1):
- Il5ra (interleukin 5 receptor, alpha): acts upstream of or within, IMP PMID:10848907

Further genes annotated to more specific terms (18):
Il1rl1, Lef1, Crlf2, Rara, Il17rb, Epx, Foxp3, Nlrp3, Il9, Il33, Tslp, Pde4d, Prkcz, Tnfrsf21, Gata3, Il17ra, Il1rap, Scgb1a1
